regulation of neuron maturation
Canis lupus familiaris, Gene Ontology annotations

Any process that modulates the frequency, rate or extent of neuron maturation, the process leading to the attainment of the full functional capacity of a neuron. This process is independent of morphogenetic change.

Identifier: GO:0014041
Parent terms: is a regulation of neuron differentiation; is a regulation of cell maturation
Regulates: regulates neuron maturation
Child terms with annotated genes: positive regulation of neuron maturation (1); negative regulation of neuron maturation (1)
Aspect: biological process
Evidence codes: IEA electronic annotation

Genes annotated directly (1):
- LRRK2 (leucine rich repeat kinase 2): involved in, IEA

Further genes annotated to more specific terms (2):
EDNRB, MAP3K13
